# BAZ1A

Organism: Homo sapiens
Source: miEAA, NPInter precursor

microRNAs (2):
- hsa-mir-99a
- hsa-mir-99b
